regulation of short-term neuronal synaptic plasticity
Homo sapiens, Harmonizome dataset GO Biological Process Annotations

A process that modulates short-term neuronal synaptic plasticity, the ability of neuronal synapses to change in the short-term as circumstances require. Short-term neuronal synaptic plasticity generally involves increasing or decreasing synaptic sensitivity. (Gene Ontology, GO_0048172)

Link: http://amigo.geneontology.org/amigo/term/GO:0048172
Set type: biological process
Association: gene-biological process associations from curated gene annotations
Measurement: association by literature curation

Genes (10):
PPFIA3, SHISA9, RAB3GAP1, GRIK2, BDNF, RAB3A, SYP, UNC13B, SYNGR1, UNC13A
